GO term: mitochondrion transport along microtubule
Species: Danio rerio
Database: Gene Ontology annotations
Description: The directed movement of a mitochondrion along a microtubule, mediated by motor proteins.
Identifier: GO:0047497
Synonyms: mitochondrial migration along microtubule; mitochondrial transport along microtubule
Parent terms: is a establishment of mitochondrion localization, microtubule-mediated; is a organelle transport along microtubule
Child terms with annotated genes: axonal transport of mitochondrion (5)
Aspect: biological process
Evidence codes: IBA biological aspect of ancestor; ISS sequence or structural similarity

Genes annotated directly (3):
- rhot1a (ras homolog family member T1a): involved in, ISS; IBA
- rhot2 (ras homolog family member T2): involved in, ISS; IBA
- kifbp (kinesin family binding protein): involved in, ISS

Further genes annotated to more specific terms (5):
kif5aa, spast, mfn2, kif5c, psen2
